# GTEx Esophagus 20-29 vs 50-59

Organism: Homo sapiens
Source: Enrichr library GTEx Aging Signatures 2021
Set type: genes differentially expressed between older and younger samples
Resource: https://gtexportal.org/

Up-regulated or higher (250):
AADACL2, ABCB5, ACSM6, ACTC1, ADORA1, ADRA1A, AGBL1, AICDA, ALAS2, ALX1, ANGPT4, ANGPTL5, ANKFN1, ASPA, ATP6V1B1, BCAP31P2, BIRC7, BMS1P10, BRINP1, C10orf71, C11orf87, C16orf89, C8orf34, C8orf34-AS1, CA1,
CACNA2D3-AS1, CAPNS2, CCL11, CCL16, CCNP, CD70, CDH10, CDHR4, CILP, CLDN9, CLEC2B, CLIC6, CP, CSMD2, CT45A11P, CXCL10, CXCL11, CXCL6, CXCR1, CYP3A7, CYP4F60P, CYYR1-AS1, DIRAS2, DLL4, DLX4,
DMRT2, DOCK4-AS1, DUX4L26, DUXAP8, DYDC2, EDA2R, EGFR-AS1, EIF3EP4, EN1, ERAS, ESM1, ESR1, EXOC3L4, EYA4, FAM180A, FAM180B, FAM186A, FCGR3B, FERMT1, FEZF1-AS1, FFAR2, FGF17, FGF9, FOXD2-AS1, FRMPD3,
G3BP1P1, GAGE10, GDA, GDF15, GDF6, GFAP, GLIS1, GLRA3, GRIA1, GRIA3, GXYLT1P4, GXYLT1P5, H2BC26, HADHAP1, HBA1, HBA2, HBB, HBD, HBG2, HBM, HMGA2, HMGA2-AS1, HOXA6, HOXA7, HOXC13,
HOXC13-AS, HOXC8, HOXD10, HS3ST4, HTR2A, HUS1B, HYMAI, IL21R-AS1, INTS4P1, IRX6, ISL1, KC6, KCNMB2, KERA, KRT8P50, LAMC3, LIF, LINC00216, LINC00244, LINC00506, LINC00519, LINC00648, LINC00960, LINC01229, LINC01426,
LINC01634, LINC02139, LINC02511, LINC02593, LINC02615, LINC02731, LIPC, LMX1A, LOC100129878, LOC100419046, LOC100419679, LOC100420803, LOC100420839, LOC100421336, LOC101926964, LOC101927392, LOC101929130, LOC105375166, LOC105378231, LOC149935, LOC286178, LOC574538, LRP1-AS, LRRC2, LUM,
LVRN, MAS1L, MAS1LP1, MBL1P, MMP17, MMP27, MOBP, MS4A2, MTATP6P26, MTHFD2P1, MTND4P23, MUC19, MXRA5Y, MYBPC1, MYO3B, NAMA, NDUFA9P1, NFE2, NMRAL2P, NOX4, NR0B1, NR2E1, NR4A1AS, NSRP1P1, NUTF2P6,
NUTM2E, OFD1P17, OLIG1, OMG, OR13A1, OR2W3, OR7E2P, OTX1, P2RX2, PCSK2, PF4, PIK3C2G, PNLIPRP3, POU5F2, PPFIA2-AS1, PROK2, PROZ, PRTN3, PTCHD4, PURPL, PYHIN1, RGR, RGS8, RHOXF1-AS1, RN7SL130P,
RN7SL180P, RNU1-67P, ROR1-AS1, RORB, RPA4, RPL13AP12, RPL7P18, RPS15AP30, RPS17P1, RPS18P14, RPS26P45, RPS2P15, RPS3AP38, RPSAP36, RPSAP52, RSPO4, S1PR5, SAMD11, SEC24AP1, SFTPA1, SFTPA2, SHOX, SLC25A2, SLC35G5, SLC4A1,
SLC5A11, SLC66A1LP, SLITRK4, SLN, SOX9-AS1, SPACDR, SPAG17, SPAG6, ST6GALNAC4P1, STC1, SULT1C2, SUMO4, TARID, TCAP, TMEM123-DT, TMEM14EP, TMLHE-AS1, TOX3, TRIM58, TSSC2, TTR, VAC14-AS1, VGLL2, VN1R85P, ZIC2

Down-regulated or lower (250):
AARD, ACOT1, ACOT2, ACTG2, ADAMDEC1, ADAMTS8, ADGRF1, ADGRG7, AGR2, ALDH1B1, ANXA13, ANXA3, APOBEC3B, AQP5-AS1, ARHGAP36, ARSB, ATP12A, ATP1A3, B3GALT5, B3GNT3, BHMT, BMP3, BPIFB2, C13orf46, C4orf50,
CA4, CACNG4, CALY, CAP1P2, CBLN1, CCDC144A, CD163, CD1B, CD300LG, CEACAM5, CEACAM7, CHRDL2, CHRM1, CHRM3, CHRM4, CHRNA3, CHRNB4, CLCA4, CLGN, CNTNAP3C, CPLX2, CST5, CST9, CXCL17, CYP51A1,
DAAM2, DKK4, DLGAP5, DNAH11, DPP6, DPYSL5, ECEL1, EIF2S3B, ELAVL4, EPHA7, FBN2, FCGBP, FCN3, FLT3, FN1, FSTL5, GABRG2, GAL, GCM1, GNG4, GPR183, GPR25, GPR37, GRP, GRPR,
GYG2, HCRTR1, HERC2P5, HMGCS2, HTR2B, HTR3A, IDO1, IGFBPL1, IGLON5, IGSF5, IL1R2, IL24, INA, KCNB1, KCNF1, KCNS1, KIF1A, KIF23, KIF23-AS1, KLF17, KLHL1, KLK2, KLK3, KLRC1, KRT4,
KRT7, KRT78, LCN1, LDC1P, LGI3, LINC00163, LINC00200, LINC00540, LINC00578, LINC01345, LINC01446, LINC01497, LINC01561, LINC01783, LINC01996, LINC02015, LINC02269, LINC02611, LINC03040, LIX1, LMNTD1, LOC100129931, LOC102724050, LOC105369203, LOC105370854,
LOC728877, LRRC55, LTK, LYZ, MBNL1-AS1, MEIOB, MICAL2, MIR17HG, MIR22HG, MIR9-3HG, MIRLET7A1HG, MSL3B, MUC15, MUC21, MUC7, MYLK, MYO16, NAPSB, NEFH, NGB, NIBAN1, NIPAL4, NKD1, NNAT, NOC2LP1,
NOMO3, NOS1, NPAP1, NPTX1, NPY, NSG2, NWD2, OLAH, OTC, PALLD, PCDHA13, PCDHAC1, PCDHAC2, PCP4L1, PCYT1B, PHOX2A, PHOX2B, PI15, PIRT, PLCE1-AS2, PNOC, POTEE, POTEF, POTEG, POTEJ,
PPEF1, PRLHR, PRUNE2, PTGS1, PTPRN, RAB3B, RBFOX3, RIMS1, RN7SL81P, RNASE2, RNF126P1, RP1L1, RPL17P21, RPS10P1, RPSAP7, RRM2, RRS1-DT, RXFP2, RXYLT1-AS1, S100P, SACK1D, SAMMSON, SCEL, SCG2, SCGN,
SCUBE3, SELE, SH2D1A, SH2D5, SIRPG, SLC12A3, SLC18A3, SLC26A3, SLC27A6, SLC2A12, SLC35D3, SLC7A14, SLC8A2, SLITRK3, SMYD1, SNORD83A, SPINK7, SPRR3, SST, ST8SIA3, STMN2, STXBP5L, SULT4A1, SYNC, SYNGR3,
SYNPO2, SYT4, TAGLN3, TES, TEX13D, TGM4, THBS1, TLX2, TM4SF4, TMC3, TMEM151B, TMEM179, TMEM252, TMPRSS11B, TMPRSS11E, TNC, TNF, TPI1P2, TPM1, TRIM67, TRPC6, TTC39C-AS1, XCR1, ZCCHC12, ZFHX4-AS1
